# mesenchymal to epithelial transition involved in metanephros morphogenesis

Organism: Homo sapiens
Source: Harmonizome dataset GO Biological Process Annotations
Set type: biological process
Association: gene-biological process associations from curated gene annotations
Measurement: association by literature curation

A transition where a mesenchymal cell establishes apical/basolateral polarity,forms intercellular adhesive junctions, synthesizes basement membrane components and becomes an epithelial cell that will contribute to the shaping of the metanephros. (Gene Ontology, GO_0003337)

Genes (9):
GREM1, PAX2, BMP4, PAX8, GDNF, SMO, CTNNB1, SIX2, SALL1

Link: http://amigo.geneontology.org/amigo/term/GO:0003337
